Organism: Mus musculus
Source: Gene Ontology annotations
Aspect: biological process
Evidence codes: IBA biological aspect of ancestor; IEA electronic annotation; IMP mutant phenotype; ISO sequence orthology; ISS sequence or structural similarity

Genes annotated directly (12):
- Eno1 (enolase 1, alpha non-neuron): involved in, ISO PMID:18662986
- Gapdh: involved in, ISO PMID:18662986
- Gpd1 (glycerol-3-phosphate dehydrogenase 1 (soluble)): involved in, ISO PMID:18662986
- Mdh1 (malate dehydrogenase 1, NAD (soluble)): involved in, ISO PMID:18662986
- Mdh2 (malate dehydrogenase 2, NAD (mitochondrial)): involved in, ISO PMID:18662986
- Pck1 (phosphoenolpyruvate carboxykinase 1, cytosolic): involved in, IMP PMID:11792850
- Pcx (pyruvate carboxylase): involved in, ISO PMID:18662986
- Pgam1 (phosphoglycerate mutase 1): involved in, ISO PMID:18662986
- Pgk1 (phosphoglycerate kinase 1): involved in, ISO PMID:18662986
- Slc25a10 (solute carrier family 25 (mitochondrial carrier, dicarboxylate transporter), member 10): involved in, IMP PMID:19825180
- Tkt (transketolase): involved in, IEA; ISO
- Tpi1 (triosephosphate isomerase 1): involved in, ISS; IBA; IEA; ISO; 1 more

GO term: glyceraldehyde-3-phosphate biosynthetic process
The chemical reactions and pathways resulting in the formation of glyceraldehyde-3-phosphate, an important intermediate in glycolysis.
Identifier: GO:0046166
Synonyms: glyceraldehyde 3-phosphate biosynthesis; glyceraldehyde 3-phosphate biosynthetic process; glyceraldehyde-3-phosphate anabolism; glyceraldehyde-3-phosphate biosynthesis; glyceraldehyde-3-phosphate formation; glyceraldehyde-3-phosphate synthesis
Parent terms: is a glyceraldehyde-3-phosphate metabolic process; is a aldehyde biosynthetic process; is a organophosphate biosynthetic process; is a carbohydrate derivative biosynthetic process
